Organism: Homo sapiens
Source: Probes & Drugs

Targets (11):
- HPGD (15-hydroxyprostaglandin dehydrogenase): biochemical pActivity 4.4
- KMT2A (lysine methyltransferase 2A): biochemical pActivity 4.9
- MAPT (microtubule associated protein tau): biochemical pActivity 4.4
- MEN1 (menin 1): biochemical pActivity 4.9
- NFKB1 (nuclear factor kappa B subunit 1): biochemical pActivity 4.98
- NFKB2 (nuclear factor kappa B subunit 2): biochemical pActivity 4.98
- NPC1 (NPC intracellular cholesterol transporter 1): biochemical pActivity 6.15
- RAB9A (RAB9A, member RAS oncogene family): biochemical pActivity 5.95
- RELA (RELA proto-oncogene, NF-kB subunit): biochemical pActivity 4.98
- RORC (RAR related orphan receptor C): biochemical pActivity 5.35
- SMN1 (survival of motor neuron 1, telomeric): biochemical pActivity 5.9

Compound: PD226413
